Organism: Homo sapiens
Source: Rat Genome Database disease ontology annotations
Evidence codes: EXP inferred from experiment; IAGP association of genotype and phenotype

Genes annotated directly (1):
- SOX3 (SRY-box transcription factor 3): EXP from CTD; IAGP from ClinVar; IAGP from OMIM; 3 more

Disease: INTELLECTUAL DEVELOPMENTAL DISORDER, X-LINKED, WITH PANHYPOPITUITARISM
Identifier: DOID:9000947
Synonyms: INTELLECTUAL DISABILITY, X-LINKED, WITH PANHYPOPITUITARISM; X-linked intellectual developmental disorder with isolated growth hormone deficiency; X-LINKED INTELLECTUAL DISABILITY WITH ISOLATED GROWTH HORMONE DEFICIENCY; X-linked mental retardation with isolated growth hormone deficiency; X-Linked Mental Retardation with Panhypopituitarism
Parent terms: is a X-linked panhypopituitarism; is a X-Linked Intellectual Developmental Disorders
